# Abnormal cerebellar vermis morphology

Organism: Homo sapiens
Source: Human Phenotype Ontology gene annotations
Further genes annotated only to more specific terms: 386

An anomaly of the vermis of cerebellum.

Genes with this phenotype in their diseases (21):
- B3GALNT2 (beta-1,3-N-acetylgalactosaminyltransferase 2): Walker-Warburg syndrome (ORPHA:899, very frequent)
- B4GAT1 (beta-1,4-glucuronyltransferase 1): Walker-Warburg syndrome (ORPHA:899, very frequent)
- COL4A1 (collagen type IV alpha 1 chain): Walker-Warburg syndrome (ORPHA:899, very frequent)
- CRPPA (CDP-L-ribitol pyrophosphorylase A): Walker-Warburg syndrome (ORPHA:899, very frequent)
- DAG1 (dystroglycan 1): Walker-Warburg syndrome (ORPHA:899, very frequent)
- FKRP (fukutin related protein): Walker-Warburg syndrome (ORPHA:899, very frequent)
- FKTN (fukutin): Walker-Warburg syndrome (ORPHA:899, very frequent)
- LARGE1 (LARGE xylosyl- and glucuronyltransferase 1): Walker-Warburg syndrome (ORPHA:899, very frequent)
- MYO5A (myosin VA): Neuroectodermal melanolysosomal disease (ORPHA:33445, occasional)
- ODC1 (ornithine decarboxylase 1): Global developmental delay-alopecia-macrocephaly-facial dysmorphism-structural brain anomalies syndrome (ORPHA:544488, occasional)
- PIEZO2 (piezo type mechanosensitive ion channel component 2): Marden-Walker syndrome (ORPHA:2461, occasional)
- POMGNT1 (protein O-linked mannose N-acetylglucosaminyltransferase 1 (beta 1,2-)): Walker-Warburg syndrome (ORPHA:899, very frequent)
- POMGNT2 (protein O-linked mannose N-acetylglucosaminyltransferase 2 (beta 1,4-)): Walker-Warburg syndrome (ORPHA:899, very frequent)
- POMK (protein O-mannose kinase): Walker-Warburg syndrome (ORPHA:899, very frequent)
- POMT1 (protein O-mannosyltransferase 1): Walker-Warburg syndrome (ORPHA:899, very frequent)
- POMT2 (protein O-mannosyltransferase 2): Walker-Warburg syndrome (ORPHA:899, very frequent)
- RXYLT1 (ribitol xylosyltransferase 1): Walker-Warburg syndrome (ORPHA:899, very frequent)
- SIL1 (SIL1 nucleotide exchange factor): Marinesco-Sjögren syndrome (ORPHA:559, very frequent)
- SRD5A3 (steroid 5 alpha-reductase 3): SRD5A3-CDG (ORPHA:324737, occasional)
- TBC1D32 (TBC1 domain family member 32): Alsahan-Harris syndrome (OMIM:621307, 2/6)
- TUBB3 (tubulin beta 3 class III): Cortical dysgenesis with pontocerebellar hypoplasia due to TUBB3 mutation (ORPHA:300570, frequent)

Identifier: HP:0002334
Synonyms: Abnormality of the cerebellar vermis
Parent terms: is a Abnormal cerebellum morphology
Child terms with annotated genes: Dysgenesis of the cerebellar vermis (8); Aplasia/Hypoplasia of the cerebellar vermis (345); Cerebellar vermis atrophy (66); Loss of Purkinje cells in the cerebellar vermis (5); Disorganization of the anterior cerebellar vermis (1)
